# intellectual developmental disorder, autosomal dominant 10

Organism: Homo sapiens
Source: GenCC gene-disease validity submissions

Genes (1):
- CACNG2 (calcium voltage-gated channel auxiliary subunit gamma 2): limited (autosomal dominant, Ambry Genetics); limited (unknown, Labcorp Genetics (formerly Invitae)) PMID:16434481 PMID:21376300

Identifier: MONDO:0013657
